GO term: endoplasmic reticulum quality control compartment
Species: Bos taurus
Database: Gene Ontology annotations
Description: A subcompartment of the endoplasmic reticulum in which proteins with improper or incorrect folding accumulate. Enzymes in this compartment direct proteins with major folding problems to translocation to the cytosol and degradation, and proteins with minor folding problems to the ER, to interact with chaperon proteins.
Identifier: GO:0044322
Synonyms: ER quality control compartment; ERQC
Parent terms: is a cellular anatomical structure; part of endoplasmic reticulum
Aspect: cellular component
Evidence codes: IBA biological aspect of ancestor; IEA electronic annotation

Genes annotated directly (2):
- FBXO6 (F-box protein 6): is active in, IBA
- SYVN1 (synoviolin 1): is active in, IBA | located in, IEA

Genes annotated directly: located in, IEA (7):
ERN2, ERLEC1, SEL1L, EDEM1, EDEM3, EDEM2, DERL1
